microRNA set: COPII-coated ER to Golgi transport vesicle (GO:0030134)
Species: Rattus norvegicus
Database: miEAA, GO Annotations indirect mature

microRNAs (2):
rno-miR-17-5p, rno-miR-195-5p
